Organism: Homo sapiens
Source: Enrichr library TISSUES Curated 2025
Set type: genes or proteins expressed in a tissue or cell type
Resource: https://tissues.jensenlab.org/Search

Genes (12):
CEMP1 GATB DSPP POSTN AMBN TMTC3 MSX2 NUDC FNDC3A NIP7 MMP25 DMTF1

Gene list: TOOTH
